Gene set: GOBP_POSITIVE_REGULATION_OF_PROTEIN_BINDING
Species: Mus musculus
Database: MSigDB 2026.2.Mm, GO biological process
Description: positive regulation of protein binding
Exact source: GO:0032092

Members (5):
Rapgef2, Nvl, Agrn, Usp9x, Trim21
